Organism: Homo sapiens
Source: Gene Ontology annotations
Aspect: molecular function
Evidence codes: EXP inferred from experiment; IBA biological aspect of ancestor; IDA direct assay; IEA electronic annotation; IMP mutant phenotype; TAS traceable author statement

Genes annotated directly (1):
- TALDO1: enables, IMP (part of pentose-phosphate shunt, non-oxidative branch) PMID:18498245; IDA PMID:18687684; EXP PMID:8955144; TAS PMID:9524206; 2 more

GO term: transaldolase activity
Catalysis of the reaction: sedoheptulose 7-phosphate + D-glyceraldehyde 3-phosphate = D-erythrose 4-phosphate + D-fructose 6-phosphate.
Identifier: GO:0004801
Synonyms: sedoheptulose-7-phosphate:D-glyceraldehyde-3-phosphate glyceronetransferase activity
Parent terms: is a transketolase or transaldolase activity
